# nci-h1355 cell

Organism: Homo sapiens
Source: Harmonizome dataset TISSUES Text-mining Tissue Protein Expression Evidence Scores
Set type: tissue
Association: protein-tissue associations from automated text-mining of biomedical literature
Measurement: association by text-mining

Human lung adenocarcinoma cell line from a pleural effusion stage 4. (BRENDA Tissue and Enzyme Source Ontology, BTO_0004823)

Genes (9):
SORBS2, GSTM4, GSTM2, EEF1A1, MDM2, GSTA3, GSTA4, GSTA2, GSTA1
